Organism: Bos taurus
Source: Gene Ontology annotations
Aspect: cellular component
Evidence codes: IBA biological aspect of ancestor; IEA electronic annotation; ISS sequence or structural similarity

Genes annotated directly (6):
- GABRG2 (gamma-aminobutyric acid type A receptor subunit gamma2): located in, ISS
- GABRB2 (gamma-aminobutyric acid type A receptor subunit beta2): located in, ISS
- GABRA1 (gamma-aminobutyric acid type A receptor subunit alpha1): located in, ISS
- NLGN2 (neuroligin 2): is active in, IBA; IEA
- CHRND (cholinergic receptor nicotinic delta subunit): is active in, IBA; IEA
- CHRNB4 (cholinergic receptor nicotinic beta 4 subunit): is active in, IBA; IEA

Genes annotated directly: is active in, IBA (8):
- CHRNA10 (cholinergic receptor nicotinic alpha 10 subunit)
- CHRNB1 (cholinergic receptor nicotinic beta 1 subunit)
- CHRNE (cholinergic receptor nicotinic epsilon subunit)
- CHRNG (cholinergic receptor nicotinic gamma subunit)
- GLRA1 (glycine receptor alpha 1)
- GLRA3 (glycine receptor alpha 3)
- GLRB (glycine receptor beta)
- NLGN1 (neuroligin 1)

Genes annotated directly: is active in, IEA (5):
- SLITRK3 (SLIT and NTRK like family member 3)
- LRRTM1 (leucine rich repeat transmembrane neuronal 1)
- GLRA4 (glycine receptor alpha 4)
- SLC12A5 (solute carrier family 12 member 5)
- RAPSN (receptor associated protein of the synapse)

Further genes annotated to more specific terms (77):
ABHD17A ABHD17B ABHD17C ADCY1 ADGRB3 ASIC2 CACNA1C CACNG3 CACNG4 CACNG5 CACNG7 CACNG8 CLSTN2 CLSTN3 CRHR1 CSMD2 DAGLA DCC ELFN1 ELFN2 FGF22 GRIA2 GRIA3 GRID2 GRIK3
GRIK4 GRIK5 GRIN1 GRIN2A GRIN2B GRIN2C GRIN2D GRIN3A GRIN3B GRM5 GSG1L IGSF21 IQSEC3 KCNH1 KCNT1 LIN7A LIN7B LIN7C LRFN1 LRFN2 LRFN4 LRFN5 LRRC4B LRRC4C LRRTM3
MKLN1 MPP2 NECTIN3 NETO1 NETO2 NOTCH1 NTM PLPPR4 PRRT1 PTPRO RGS7BP RGS9 ROBO2 SEMA4B SEMA4C SHISA6 SHISA9 SIGMAR1 SLITRK1 SLITRK5 SORCS2 SORCS3 SYNDIG1 TMEM108 TMEM240
TRAPPC4 VANGL2

GO term: postsynaptic specialization membrane
The membrane component of the postsynaptic specialization. This is the region of the postsynaptic membrane in which the population of neurotransmitter receptors involved in synaptic transmission are concentrated.
Identifier: GO:0099634
Parent terms: is a synaptic membrane; part of postsynaptic membrane; part of postsynaptic specialization
Child terms with annotated genes: postsynaptic density membrane (77); extrinsic component of postsynaptic specialization membrane (1); postsynaptic specialization membrane of symmetric synapse (1)
